# snoRNA release from pre-rRNA

Organism: Saccharomyces cerevisiae S288C
Source: Gene Ontology annotations
Aspect: biological process
Evidence codes: IMP mutant phenotype

The release of snoRNA from pre-rRNA.

Genes annotated directly (1):
- HAS1 (ATP-dependent RNA helicase HAS1): involved in, IMP PMID:16908538

Identifier: GO:1990417
Parent terms: is a rRNA processing
